# pigment cell differentiation

Organism: Danio rerio
Source: Gene Ontology annotations
Aspect: biological process
Evidence codes: IGI genetic interaction; IMP mutant phenotype

The process in which a relatively unspecialized cell acquires the specialized features of a pigmented cell, such as a melanocyte.

Genes annotated directly (4):
- alx4a (ALX homeobox 4a): acts upstream of or within, IMP PMID:34607603
- foxd3 (forkhead box D3): acts upstream of or within, IMP PMID:16499899; IGI with ZFIN:ZDB-GENO-120220-11 PMID:19439494
- mib1 (MIB E3 ubiquitin protein ligase 1): acts upstream of or within, IMP PMID:9007256
- nrarpa (NOTCH regulated ankyrin repeat protein a): acts upstream of or within, IMP PMID:16228014

Further genes annotated to more specific terms (34):
alkal1 alkal2a alkal2b cdh2 csf1ra dennd5a ece2b edn3b ednrba erbb3b gfpt1 hdac1 kcnj13 kita leo1 ltk med12 mpv17 nsfb oca2 ovol1a pmela psen1 psen2 ric8b
rnf41 sf3b1 smarce1 tfap2a tfap2e tyr tyrp1a uvrag vps18

Identifier: GO:0050931
Synonyms: chromatophore differentiation; pigmented cell differentiation
Parent terms: is a cell differentiation; part of developmental pigmentation
Child terms with annotated genes: melanocyte differentiation (24); pigment granule maturation (2); iridophore differentiation (12); xanthophore differentiation (2); pigment cell development (6)
